iModulon: Histidine iModulon
Species: Escherichia coli K-12 MG1655
Database: iModulonDB, dataset precise1k
Regulator: His-tRNA and DksA
Function: Histidine biosynthesis
Category: Uncharacterized
Overlap with the known regulon: precision 89%, recall 100%
Method: independent component analysis of an RNA expression compendium
Expression variance explained: 0.24%

Member genes:
- hisG (b2019): ATP phosphoribosyltransferase [Nucleotide transport and metabolism]
- hisD (b2020): histidinal/histidinol dehydrogenase [Amino acid transport and metabolism]
- hisC (b2021): histidinol-phosphate aminotransferase [Amino acid transport and metabolism]
- hisB (b2022): imidazoleglycerol-phosphate dehydratase/histidinol-phosphatase [Amino acid transport and metabolism]
- hisH (b2023): imidazole glycerol phosphate synthase subunit HisH [Amino acid transport and metabolism]
- hisA (b2024): 1-(5-phosphoribosyl)-5-[(5-phosphoribosylamino)methylideneamino]imidazole-4-carboxamide isomerase [Amino acid transport and metabolism]
- hisF (b2025): imidazole glycerol phosphate synthase subunit HisF [Amino acid transport and metabolism]
- hisI (b2026): putative bifunctional phosphoribosyl-AMP cyclohydrolase/phosphoribosyl-ATP pyrophosphatase [Nucleotide transport and metabolism]
- serB (b4388): phosphoserine phosphatase [Amino acid transport and metabolism]
